Disease: alcohol-related neurodevelopmental disorder
Species: Rattus norvegicus
Database: Alliance of Genome Resources disease annotations
Description: A fetal alcohol spectrum disorder that results in central nervous system dysfunction and behavioral and/or cognitive deficits due to prenatal alcohol exposure.
Identifier: DOID:0050667
Synonyms: ARND; static encephalopathy
Parent terms: is a fetal alcohol spectrum disorder
Evidence codes: IEA electronic annotation

Associated genes (5):
- Slc13a2 (solute carrier family 13 member 2): implicated via orthology, IEA based on Indy (Dme)
- Slc13a5 (solute carrier family 13 member 5): implicated via orthology, IEA based on Indy (Dme)
- Tmcc1 (transmembrane and coiled-coil domain family 1): implicated via orthology, IEA based on Dmtn (Dme)
- Tmcc2 (transmembrane and coiled-coil domain family 2): implicated via orthology, IEA based on Dmtn (Dme)
- Tmcc3 (transmembrane and coiled-coil domain family 3): implicated via orthology, IEA based on Dmtn (Dme)
